DLM motor neuron
Drosophila melanogaster, FlyBase phenotype annotations (phenotypic class, or the anatomical structure affected)

Motor neuron that innervates a dorsal longitudinal indirect flight muscle. They have dendritic arbors in the medial dorsal mesothoracic neuromere (wing neuropil) that extend into both hemispheres (Ikeda and Koenig, 1988; O'Sullivan et al., 2018). They all exit the mesothoracic neuromere via the posterior dorsal mesothoracic nerve (Ikeda and Koenig, 1988). DLMN1-4 are similar to each other, having clustered somas and each innervating an ipsilateral muscle (Ikeda and Koenig, 1988). DLMN5 innervates two contralateral (to its soma) muscles and has its soma separate from DLMN1-4 (Ikeda and Koenig, 1988). Activation of these neurons increases wing stroke amplitude during flight (Ehrhardt et al., 2023).

Identifier: FBbt:00048112
Synonyms: dlm MN; DLMN; DVMN
Parent terms: is a flight power muscle motor neuron
Child terms with annotated genes: indirect flight muscle motor neuron DLMN4 (1); indirect flight muscle motor neuron DLMN5 (6)

Genes whose perturbation gives this phenotype (2):
- Svip (small VCP interacting protein): Svip<KO> (adult stage) PMID:33479240
- TER94 (Transitional endoplasmic reticulum 94): TER94<P134L.sfGFP> (adult stage) PMID:33479240

Further genes annotated to more specific terms (7):
Ca-alpha1T, cac, Fas2, hiw, nAChRalpha7, per, tim
